abdominal ventral multidendritic neuron v'dap
Drosophila melanogaster, FlyBase phenotype annotations (phenotypic class, or the anatomical structure affected)

Larval class III multidendritic neuron with its soma located relatively posteriorly in the dorsal (v') part of a ventral sensory cluster of an abdominal segment (Gruber et al., 2002; Orgogozo and Grueber, 2005). It develops from a common precursor with the abdominal v'es2 neuron (Brewster and Bodmer, 1995; Veling et al., 2019). It does not persist into the adult stage (Shimono et al., 2009).

Identifier: FBbt:00002533
Synonyms: v'pda
Parent terms: is a larval abdominal ventral cluster group multidendritic neuron; is a larval multidendritic class III neuron

Genes whose perturbation gives this phenotype (1):
- p120ctn (p120 catenin): p120ctn<308> PMID:16003769
